# High-endothelial venule (HEV) cell, Blood vessel

Organism: Mus musculus
Source: CellMarker 2.0
Tissue: Blood vessel
Condition: normal

Marker genes (4):
- Chst4 (carbohydrate sulfotransferase 4): experiment (PMID 30865898)
- Fut7 (fucosyltransferase 7): experiment (PMID 30865898)
- Glycam1 (glycosylation dependent cell adhesion molecule 1): experiment (PMID 30865898)
- Ntan1 (N-terminal Asn amidase): experiment (PMID 30865898)

Papers: Single-Cell Analysis Reveals Heterogeneity of High Endothelial Venules and Different Regulation of Genes Controlling Lymphocyte Entry to Lymph Nodes. Cell reports 2019 (PMID 30865898)
